microRNA set: GO0032319 regulation of rho gtpase activity
Species: Rattus norvegicus
Database: miEAA, miRWalk GO mature

microRNAs (1):
rno-miR-127-3p
